# methylthioribulose 1-phosphate dehydratase activity

Organism: Caenorhabditis elegans
Source: Gene Ontology annotations
Aspect: molecular function
Evidence codes: IBA biological aspect of ancestor; IEA electronic annotation; ISS sequence or structural similarity

Catalysis of the reaction: S-methyl-5-thio-D-ribulose 1-phosphate = 5-(methylthio)-2,3-dioxopentyl phosphate + H2O.

Genes annotated directly (1):
- ZC373.5 (putative methylthioribulose-1-phosphate dehydratase): enables, IEA; ISS; IBA

Identifier: GO:0046570
Synonyms: 5-methylthioribulose-1-phosphate 4-dehydratase activity; methylthioribulose-1-phosphate dehydratase activity; S-methyl-5-thio-D-ribulose-1-phosphate hydro-lyase activity; S-methyl-5-thio-D-ribulose-1-phosphate hydro-lyase[5-(methylthio)-2,3-dioxopentyl-phosphate-forming]
Parent terms: is a hydro-lyase activity
